UQCRFS1 (Homo sapiens): relations recorded in curated interaction databases

UQCRFS1 interacts with AARS2 (BioGRID) [PMID 33961781, 34079125]; ABCC2 (BioGRID) [PMID 22939629]; ABHD11 (BioGRID) [PMID 33961781]; ACAA2 (BioGRID) [PMID 24981860, 33961781]; ACAD10 (BioGRID) [PMID 33961781]; ACAT1 (BioGRID) [PMID 26344197]; ACP2 (BioGRID) [PMID 22939629]; ACSF2 (BioGRID) [PMID 33961781]; ACSF3 (BioGRID) [PMID 33961781]; ACSS1 (BioGRID) [PMID 33961781]; ADSS2 (BioGRID) [PMID 27684187]; AGR2 (BioGRID) [PMID 30575818]; ALDH1B1 (BioGRID) [PMID 26344197]; AP1M1 (BioGRID) [PMID 24981860]; APOO (BioGRID) [PMID 32877691]; ASS1 (BioGRID) [PMID 35271311]; ATP1B1 (BioGRID) [PMID 26344197]; ATP5IF1 (BioGRID) [PMID 26344197]; ATP5PF (BioGRID) [PMID 26344197]; AUH (BioGRID) [PMID 32877691, 33961781]; BCKDHA (BioGRID) [PMID 33961781]; BCKDK (BioGRID) [PMID 33961781]; BCS1L (BioGRID) [PMID 22939629, 33961781]; BRCA1 (BioGRID) [PMID 34591612]; BSG (BioGRID) [PMID 34709727].
UQCRFS1 interacts with C15orf48 (BioGRID) [PMID 27499296]; CBR4 (BioGRID) [PMID 33961781]; CDK1 (BioGRID) [PMID 24981860]; CDK5RAP1 (BioGRID) [PMID 33961781]; CDK9 (BioGRID) [PMID 26209609]; CFTR (IntAct) [PMID 36012204]; CHDH (BioGRID) [PMID 33961781]; CIAO1 (IntAct/BioGRID) [PMID 24981860]; CIAO2A (BioGRID) [PMID 24981860]; CIAO2B (BioGRID) [PMID 24981860]; CISD3 (BioGRID) [PMID 27499296]; CLEC16A (BioGRID) [PMID 36538041]; CLIP1 (BioGRID) [PMID 35271311]; CLPP (BioGRID) [PMID 32628020, 33961781]; CLPX (BioGRID) [PMID 33961781]; COPS5 (BioGRID) [PMID 31950832]; COX4I1 (IntAct/BioGRID) [PMID 29568061, 34079125]; COX6B1 (BioGRID) [PMID 26344197, 27499296]; COX6C (IntAct) [PMID 23260140]; COX7A2 (BioGRID) [PMID 33961781]; COX7A2L (BioGRID) [PMID 33961781]; CPS1 (BioGRID) [PMID 33961781]; CRAT (BioGRID) [PMID 33961781]; CS (BioGRID) [PMID 31536960, 34079125]; CTSD (BioGRID) [PMID 31536960].
UQCRFS1 interacts with CTSH (BioGRID) [PMID 33961781]; CUL3 (BioGRID) [PMID 35563538]; CYB5B (BioGRID) [PMID 26344197]; CYC1 (BioGRID/HPRD) [PMID 2999105, 26344197]; CYCS (BioGRID) [PMID 26344197]; CYP24A1 (BioGRID) [PMID 33961781]; DARS2 (BioGRID) [PMID 33961781]; DDX19B (BioGRID) [PMID 33961781]; EARS2 (BioGRID) [PMID 33961781]; ECHDC3 (BioGRID) [PMID 33961781]; EIF4A1 (BioGRID) [PMID 22939629]; ELAC2 (BioGRID) [PMID 33961781]; EMC1 (BioGRID) [PMID 27342126]; ERGIC1 (BioGRID) [PMID 22939629]; ESR1 (IntAct/BioGRID) [PMID 31527615]; EXD2 (BioGRID) [PMID 32877691]; FDXR (BioGRID) [PMID 33961781]; FECH (BioGRID) [PMID 33961781]; FHIP2A (IntAct) [PMID 34882091]; FKBP8 (BioGRID) [PMID 22939629]; FOXS1 (IntAct/BioGRID) [PMID 25609649]; G3BP1 (IntAct) [PMID 34901782]; GAA (BioGRID) [PMID 26344197]; GATB (BioGRID) [PMID 33961781]; GFM1 (BioGRID) [PMID 33961781].
UQCRFS1 interacts with GFM2 (BioGRID) [PMID 33961781]; GLS (BioGRID) [PMID 33961781]; GOLT1B (IntAct/BioGRID) [PMID 26496610]; GPT2 (BioGRID) [PMID 33961781]; GSTO1 (BioGRID) [PMID 26344197]; GUF1 (BioGRID) [PMID 33961781]; HARS2 (BioGRID) [PMID 33961781]; HDHD5 (BioGRID) [PMID 33961781]; HEATR3 (BioGRID) [PMID 35271311]; HEMK1 (BioGRID) [PMID 33961781]; HINT2 (BioGRID) [PMID 32877691]; HSCB (IntAct/BioGRID) [PMID 28380382]; HSPA8 (BioGRID) [PMID 32687490]; HSPA9 (IntAct/BioGRID) [PMID 28380382]; HTR6 (IntAct/BioGRID) [PMID 28298427]; IARS2 (BioGRID) [PMID 33961781]; ILVBL (BioGRID) [PMID 26344197]; ISCU (IntAct/BioGRID) [PMID 28380382]; L2HGDH (BioGRID) [PMID 33961781]; LAMTOR4 (BioGRID) [PMID 33961781]; LARS2 (BioGRID) [PMID 33961781]; LGALS1 (BioGRID) [PMID 26344197]; LONP1 (BioGRID) [PMID 33961781]; LRRK2 (IntAct/BioGRID) [PMID 31046837]; LTA4H (BioGRID) [PMID 24981860].
UQCRFS1 interacts with LYRM7 (IntAct/BioGRID) [PMID 23168492, 27499296, 28380382, 33961781]; MACROD1 (BioGRID) [PMID 33961781]; MAP2K1 (IntAct/BioGRID) [PMID 31980649]; MARS2 (BioGRID) [PMID 33961781]; MCCC1 (BioGRID) [PMID 33961781]; MDH1 (BioGRID) [PMID 26344197]; METTL17 (BioGRID) [PMID 32877691]; MGAT4B (BioGRID) [PMID 22939629]; MMGT1 (BioGRID) [PMID 27342126]; MOV10 (BioGRID) [PMID 22658674]; MPST (BioGRID) [PMID 22939629]; MPV17 (BioGRID) [PMID 22939629]; MRM2 (BioGRID) [PMID 33961781]; MRPL58 (IntAct/BioGRID) [PMID 20186120, 22939629]; MT-CYB (BioGRID) [PMID 26344197, 33961781]; MTG1 (BioGRID) [PMID 33961781]; MTG2 (BioGRID) [PMID 33961781]; MTIF2 (BioGRID) [PMID 33961781]; MTNAP1 (BioGRID) [PMID 33961781]; MYC (IntAct) [PMID 21150319]; MYH9 (BioGRID) [PMID 35271311]; NARS2 (BioGRID) [PMID 33961781]; NCAPD3 (IntAct) [PMID 29028794]; NDUFA11 (IntAct/BioGRID) [PMID 24344204]; NDUFA12 (IntAct/BioGRID) [PMID 24344204].
UQCRFS1 interacts with NDUFA13 (IntAct/BioGRID) [PMID 24344204]; NDUFA4 (BioGRID) [PMID 27499296]; NDUFA9 (IntAct/BioGRID) [PMID 24344204, 26344197]; NDUFAB1 (BioGRID) [PMID 33961781]; NDUFAF1 (BioGRID) [PMID 33961781]; NDUFAF7 (BioGRID) [PMID 33961781]; NDUFB4 (BioGRID) [PMID 26344197]; NDUFB8 (BioGRID) [PMID 26344197]; NDUFS3 (BioGRID) [PMID 27499296]; NDUFS5 (IntAct/BioGRID) [PMID 24344204]; NDUFS6 (BioGRID) [PMID 33961781]; NDUFV1 (BioGRID) [PMID 26344197]; NHERF1 (BioGRID) [PMID 22939629]; NIPSNAP3A (BioGRID) [PMID 31536960]; NME4 (BioGRID) [PMID 33961781]; NME6 (BioGRID) [PMID 33961781]; NNT (BioGRID) [PMID 33961781]; NR2C2 (BioGRID) [PMID 30463901]; NSUN3 (BioGRID) [PMID 33961781]; NSUN4 (BioGRID) [PMID 33961781]; NUBPL (BioGRID) [PMID 33961781]; NUDT19 (BioGRID) [PMID 33961781]; NUDT8 (BioGRID) [PMID 33961781]; NXF1 (BioGRID) [PMID 22658674]; OAT (BioGRID) [PMID 26344197].
UQCRFS1 interacts with OSGEPL1 (BioGRID) [PMID 33961781]; OXCT1 (BioGRID) [PMID 22939629]; PAFAH1B1 (BioGRID) [PMID 24981860]; PCCA (BioGRID) [PMID 33961781]; PDF (BioGRID) [PMID 33961781]; PDHA1 (BioGRID) [PMID 34079125]; PDK1 (BioGRID) [PMID 33961781]; PDK2 (BioGRID) [PMID 33961781]; PDK3 (BioGRID) [PMID 33961781]; PDSS2 (BioGRID) [PMID 33961781]; PELI2 (BioGRID) [PMID 25027698]; PELI3 (BioGRID) [PMID 25027698]; PGM1 (BioGRID) [PMID 26344197]; PHGDH (BioGRID) [PMID 26344197, 35271311]; PJA2 (BioGRID) [PMID 35918402]; PLEKHA4 (BioGRID) [PMID 31091453]; PNPT1 (BioGRID) [PMID 33961781]; POLG (BioGRID) [PMID 33961781]; PPOX (BioGRID) [PMID 33961781]; PREPL (BioGRID) [PMID 33961781]; PRORP (BioGRID) [PMID 33961781]; PTGES2 (BioGRID) [PMID 33961781]; PTPMT1 (BioGRID) [PMID 27499296, 33961781]; PUS1 (BioGRID) [PMID 33961781]; RAB14 (BioGRID) [PMID 22939629].
UQCRFS1 interacts with RBM39 (BioGRID) [PMID 35271311]; RELB (IntAct/BioGRID) [PMID 21988832]; RPUSD3 (BioGRID) [PMID 33961781]; RSAD1 (BioGRID) [PMID 33961781]; RTN4IP1 (BioGRID) [PMID 33961781]; SCAF4 (BioGRID) [PMID 22939629]; SDHA (BioGRID) [PMID 22939629, 26344197]; SDHAF2 (BioGRID) [PMID 22939629]; SDHB (BioGRID) [PMID 22939629]; SDR39U1 (BioGRID) [PMID 33961781]; SELENBP1 (BioGRID) [PMID 22939629]; SEPTIN9 (BioGRID) [PMID 22939629]; SFXN1 (IntAct/BioGRID) [PMID 22939629, 29568061, 34079125]; SIRT3 (BioGRID) [PMID 33961781]; SLC25A51 (BioGRID) [PMID 32877691]; SOX5 (IntAct/BioGRID) [PMID 21988832]; SPRTN (BioGRID) [PMID 33567341]; SRSF3 (BioGRID) [PMID 22939629]; SSBP1 (BioGRID) [PMID 32877691]; TAFAZZIN (BioGRID) [PMID 33961781]; TARS2 (BioGRID) [PMID 33961781]; TBC1D32 (BioGRID) [PMID 32060556]; TFB1M (BioGRID) [PMID 33961781]; TIMM9 (BioGRID) [PMID 22939629]; TM9SF4 (BioGRID) [PMID 22939629].
UQCRFS1 interacts with TMEM70 (BioGRID) [PMID 33961781]; TMLHE (BioGRID) [PMID 33961781]; TOMM7 (BioGRID) [PMID 22939629]; TOP3A (BioGRID) [PMID 33961781]; TPI1 (BioGRID) [PMID 26344197]; TRAP1 (BioGRID) [PMID 34079125]; TRIM67 (BioGRID) [PMID 36215168]; TRMT2B (BioGRID) [PMID 33961781]; TRMT61B (BioGRID) [PMID 33961781]; TRUB2 (BioGRID) [PMID 33961781]; TSR1 (BioGRID) [PMID 26344197]; TTC19 (BioGRID) [PMID 33961781]; TXNDC17 (BioGRID) [PMID 26344197]; TXNRD2 (BioGRID) [PMID 33961781]; UNG (BioGRID) [PMID 33961781]; UQCR10 (IntAct/BioGRID) [PMID 19688755, 33961781]; UQCRB (IntAct/BioGRID) [PMID 19688755, 22939629, 33961781]; UQCRC1 (IntAct) [PMID 19688755]; UQCRC2 (IntAct) [PMID 19688755]; UQCRH (BioGRID) [PMID 33961781]; UQCRQ (IntAct/BioGRID) [PMID 19688755, 26344197, 33961781]; USP7 (BioGRID) [PMID 22939629]; VAPA (IntAct/BioGRID) [PMID 26496610]; VAPB (BioGRID) [PMID 22939629]; VARS2 (BioGRID) [PMID 33961781].
UQCRFS1 interacts with VHL (IntAct) [PMID 17353931]; VWA8 (BioGRID) [PMID 33961781]; WIPI1 (BioGRID) [PMID 33499712]; XPNPEP1 (BioGRID) [PMID 26344197]; YARS2 (BioGRID) [PMID 33961781]; ZNF454 (BioGRID) [PMID 22939629]; ZRANB1 (BioGRID) [PMID 35944360].